Set: Canertinib
Species: Homo sapiens
Database: KEA3, KinomeScan library
Content: kinases bound by a drug in KINOMEscan assays

Kinases bound (10):
EGFR, LCK, MKNK1, TXK, ERBB2, BLK, ERBB4, PIK3CA, GAK, RIPK2
